Hypophosphatasia
Homo sapiens, Harmonizome dataset DISEASES Text-mining Gene-Disease Association Evidence Scores 2025

OMIM mapping confirmed by DO. [SN]. (Human Disease Ontology, DOID_14213)

Set type: disease
Association: gene-disease associations from automated text-mining of biomedical literature
Measurement: association by text-mining

Genes (221):
ALPL, ENPP1, PHOSPHO1, PHEX, ANKH, PNPO, FGF23, PTH, ALPP, SOST, BGLAP, SPP1, DMP1, PLPBP, KHDRBS3, RUNX2, COL1A2, COL1A1, PIGO, PIGT, IBSP, MEPE, ALPI, PIGV, ALPG,
PLS3, ABCC6, SLC34A3, TNFSF11, SP7, IFITM5, DSPP, C7orf33, ALDH4A1, CRTAP, TNFRSF11B, PGAP2, LRP5, SLC34A1, SLC20A1, ACP5, GALNS, ALDH7A1, DRC11L, CTSK, NT5E, MGP, GIMAP1-GIMAP5, FGFR3, SYDE2,
ZNF786, P3H1, ENPP3, PIGW, KL, ZNF783, BMP2, GGPS1, TMUB1, EMP1, PTHLH, ZNF425, FAM20C, WNT1, MSX2, ENAM, CASR, PIGM, CYP27B1, FKBP10, KRABD3, PIGL, PROSER2, PDXK, SLC20A2,
BMP1, CLCN7, CD4, ZNF775, SFRP4, DKK1, WDR86, PIGK, GCM2, PTH1R, LRRC61, LRP6, COL2A1, GNAS, ZNF777, ATP12A, ATP4A, FGFR2, GALNT3, ZNF862, CYP24A1, PGAP3, MRPS5, SNX10, SOX9,
ATRAID, SEC24D, MMP20, ZNF212, DLX3, VPS16, PLEKHM1, SERPINF1, AP2S1, PAX9, NPPC, ARSJ, MOCS2, CRYGN, SPARC, BMP4, FGF7, FGFR1, ZSWIM2, ALB, TGFB1, TCIRG1, MEMO1, SSUH2, TNFRSF11A,
CLCN5, DHTKD1, TENT5A, PPA2, CTNNB1, GBX1, TMEM38B, SHOX, TRPV5, FGF2, THY1, CTSC, DDC, ZNF282, IGF1, SLC26A2, CCDC134, COL10A1, FBN1, PLOD2, PPA1, OTOF, VPS39, TRPV6, ASB10,
MSX1, IHH, ZAN, ENTPD1, IL1B, ZMPSTE24, ENG, PDXP, CYP27A1, GIMAP6, PIGA, ANKS4B, IL6, AMELX, ENPP2, ARX, FGF8, GDF5, GIMAP2, ACVR1, FGF5, LEMD3, PPIB, AP1G2, SERPINH1,
ARHGAP28, CHPF2, CRP, AMBN, ETNPPL, GUSB, OSTM1, GALNT11, WNT16, KCNQ2, WNT10A, DYNC2H1, ATP6V0E2, FGF3, ACAN, SLC39A13, PGAP1, SLC34A2, BMP6, RRP1, PAPSS1, FGF10, GPLD1, TNF, EFNB1,
B3GALT6, SH3BP2, COL11A1, ZNF467, WLS, GIMAP8, CREB3L1, TWIST1, CANT1, INS, GALNTL5, PRDM12, DNAH8, GIMAP1, PIGC, FGF4, FGF18, UBP1, B4GALT7, COL11A2, SLC12A3
